ubiquitin-dependent endocytosis
Homo sapiens, Gene Ontology annotations

Endocytosis of a protein that requires the substrate to be modified by ubiquitination. Several plasma membrane proteins, including cell surface permeases and some receptors, are targeted for internalization by endocytosis, and are thereafter delivered to the vacuole or lysosome, where they are degraded.

Identifier: GO:0070086
Synonyms: ubiquitin-mediated endocytosis
Parent terms: is a endocytosis; is a protein transport; is a protein localization to organelle; is a establishment of protein localization to organelle
Aspect: biological process
Evidence codes: IBA biological aspect of ancestor; IDA direct assay; IEA electronic annotation; ISS sequence or structural similarity

Genes annotated directly (6):
- CBL (Cbl proto-oncogene): involved in, IEA
- EPS15 (epidermal growth factor receptor pathway substrate 15): involved in, IEA
- IL10RA (interleukin 10 receptor subunit alpha): involved in, IDA PMID:22087322
- LRSAM1 (leucine rich repeat and sterile alpha motif containing 1): involved in, IDA PMID:15256501
- NEURL1B (neuralized E3 ubiquitin protein ligase 1B): involved in, ISS; IBA; IEA
- NEURL3 (neuralized E3 ubiquitin protein ligase 3): involved in, IBA
